CHEMBL411903
Homo sapiens, DSigDB

Evidence: kinase inhibitor profiling, Roche panel

Targets (9):
- HIPK4 (homeodomain interacting protein kinase 4): Ki 5.01187 nM
- AURKB (aurora kinase B): Ki 3.98107 nM
- FLT1 (fms related receptor tyrosine kinase 1): Ki 0.630957 nM
- NTRK2 (neurotrophic receptor tyrosine kinase 2): Ki 3.98107 nM
- ALK (ALK receptor tyrosine kinase): Ki 3.98107 nM
- FLT4 (fms related receptor tyrosine kinase 4): Ki 6.30957 nM
- AXL (AXL receptor tyrosine kinase): Ki 7.94328 nM
- NTRK1 (neurotrophic receptor tyrosine kinase 1): Ki 3.16228 nM
- FLT3 (fms related receptor tyrosine kinase 3): Ki 1.58489 nM
